# PROX1

Organism: Homo sapiens
Source: Harmonizome dataset JASPAR Predicted Human Transcription Factor Targets 2025
Set type: transcription factor
Association: target gene-transcription factor associations predicted using known transcription factor binding site motifs
Measurement: association by computational motif search

prospero homeobox 1. The protein encoded by this gene is a member of the homeobox transcription factor family. Members of this family contain a homeobox domain that consists of a 60-amino acid helix-turn-helix structure that binds DNA and RNA. The protein encoded by this gene is conserved across vertebrates and may play an essential role during development. Altered levels of this protein have been reported in cancers of different organs, such as colon, brain, blood, breast, pancreas, liver and esophagus. Alternative splicing results in multiple transcript variants. [provided by RefSeq, Jul 2012] (NCBI Entrez Gene Database, 5629)

Genes (2500):
SLC39A13-AS1, H3C7, RGPD3, H4C15, H2AC11, IL3RA, CT45A8, SLITRK5, RPS6KC1, FAM25G, CEP162, RBM14-RBM4, MRPL37, ZBED1, DHRSX, ARL2BP, SLCO1B1, SERPINH1, ITK, TTK, FMO4, CD163L1, KRTAP16-1, PKN2, MPZ,
IDO2, PLEKHO2, PLPPR3, PRKCSH, PCDHB15, MAPK1IP1L, TANK, TBX15, DMRTA1, RHEBL1, RAB18, ZNF724, SLC25A21, ASTE1, NEURL1, AFMID, PRR20E, UGT1A1, KRT2, MCF2, LRRC38, BRIP1, PPIAL4E, CALCOCO1, GPR158,
ZNF611, HDAC6, SLC25A6, HRNR, KRTAP13-2, SCTR, ATP5PO, KRTAP27-1, DIS3, NDUFA1, RNF113A, MORN3, MS4A7, MS4A14, HEPN1, CCL3, PEX13, SPDYE8, LRRC31, ZNF625, DPYSL3, AK5, RSL24D1, CHD1L, FMO5,
FCER1A, POLR1B, SPNS1, H2BC4, LOC100288966, RAB29, SH2D4A, HLA-DRB1, SAA2, GIMD1, DDX59-AS1, KAT14, IFT57, HERPUD2, CT45A7, ACLY, ODAD4, CDK2AP2, PTN, ZNF197, LETM2, OR5K4, IFITM2, KCNV2, PDK2,
DDI2, SH3YL1, MAGEA11, ELOVL3, SPRR2G, H2AX, EQTN, PHYHIPL, ERCC6, CREB3L4, SMIM10L2B, GATA3, LCE3B, METTL25, DTD2, EGFL7, PET117, SPINK8, IFI16, PCDHA4, ITGB1BP2, SMIM12, INHBC, ADGRE5, USP17L10,
AMBP, SLC10A1, ANKRD37, BTNL9, GATB, NCF4, GUCA1B, VBP1, RBM23, PRPF4, CDC26, MMP15, BRICD5, USP17L7, BTN3A3, PGBD4, MRPL54, IVL, CHURC1-FNTB, UBAP1, HLA-DQB2, TRMT6, NTF4, RSPRY1, PSME3IP1,
FLAD1, LAS1L, RSPH14, RAB36, TMPRSS4, TRIM6-TRIM34, TNFAIP3, UQCRQ, OR14J1, PCK2, PTP4A3, PKD1L1, ZBTB14, GALP, MOB4, OR51Q1, MICA, ACOD1, TK1, GYS2, F12, MED12, SLC38A1, CDC5L, CGRRF1,
MT3, IL23R, PPP3CA, BPGM, CORIN, GLO1, TMBIM4, GPATCH2L, CEP15, WARS2, KRT10, AQP2, KDM2B, DEFA5, CDRT15L2, HARBI1, TRRAP, SRSF1, SNRNP48, DGCR6L, CDC42EP5, EIF1AX, PRRC2C, ATP7A, PGK1,
PEDS1, KRT33B, HABP2, TTPAL, YOD1, KRTAP10-11, SMC5, ZNF684, ZNF169, FAABTP, PTPRC, PTPN21, IPO8, SNAP23, ZNF106, PEA15, TLE2, LHFPL5, C1QTNF1, CBLL2, IRX5, FMR1NB, SPINK7, DEPTOR, SUV39H2,
SREK1, ZNF267, H2BC11, ANKRD10, ETFDH, SLC25A37, RNASEL, TERB1, OPHN1, TMEM179, PSMD11, SARAF, PAAF1, ECHDC1, SPATA7, PDZRN4, NLRP2B, ARRDC3, ORC5, SENP3, PRRC1, SAP30BP, CYP2R1, RECQL5, TMPRSS11E,
RSU1, SFXN2, PTPRR, RNF133, ARMC2, OR10A3, HMGXB3, ATN1, BBS2, ANGPTL3, TARS2, HSPA1A, MAPT, CCDC181, RNF220, CBR4, MAJIN, RETN, ETFRF1, DNAI7, LLPH, ZNF440, SLC25A17, LMBR1L, FNDC5,
KIAA0232, DUSP12, FOXB2, PCYT1A, ZNF17, COL8A1, TEX13B, KHDC1, ITGAE, EIF2AK4, NEK7, SLC3A2, KMO, RAB1B, RPS4X, TLX1, SCYGR8, FABP1, CLDN14, CHI3L1, OAS1, TMEM184B, KHDC1L, PRR27, OR7D2,
ZNRF1, MRPS27, MAD2L2, BPIFC, LURAP1, GNA14, LIX1, NDUFC2, SORBS2, CHLSN, PAPOLB, AKR1C1, TMEM106A, ALDH1L2, BICD1, NRDC, PLAAT4, RNF168, HMGB2, BBIP1, CDPF1, ZRANB2, TARBP2, FKBP3, RIPK1,
CEP152, CACNA1C, PICALM, FGG, SNX5, NECTIN4, MRPL19, IRF6, VAMP8, RAB8B, MX2, ACOT11, CSDC2, CLPP, NUDT12, NLRP7, OR5A2, YTHDC1, IST1, ZSCAN25, ESCO1, ADGRG5, IL10RB, UBA5, TMEM81,
DUSP13B, ATL1, KLF7, CAPRIN1, EPB41L2, FANCM, ATP1A4, RPS9, APCS, RGS7BP, STYXL2, FARSA, LTB4R2, MYCBPAP, RRAS2, ARID2, ZNF415, TIMM10, ZNF79, STXBP2, CIROZ, LGALS12, MINDY1, PRUNE1, PARP1,
TCP11X1, ESRRB, GOLT1A, MRPS23, NDUFB4, EIF2B2, USP17L30, USP17L28, USP17L22, USP17L23, USP17L20, USP17L5, USP17L29, USP17L26, USP17L27, USP17L24, USP17L25, USP17L17, USP17L15, USP17L11, USP17L18, ZBTB11, SNRPA1, NEK2, MUC16,
ZNF490, PON3, ZSWIM2, GAGE12B, GLYATL1B, BORCS6, BTN2A2, CAPN13, TFE3, MAGED4, LIMA1, SLC19A2, UNC45B, SLC35F2, RAB39A, AP4S1, ARF1, DGAT2, RPLP0, ZSWIM8, MDN1, SF3B1, RGPD4, HMX2, ARAF,
OR2T2, ILF2, KDM6B, ACAN, KBTBD7, NFKBIZ, PSMG4, CCNL1, KIZ, UNC13D, PCTP, ANKDD1A, SULF1, NUDT19, OR10C1, TTYH1, TOR1AIP1, RBM33, RBM15, AZIN2, OR1L4, TPRN, CPA5, USP17L8, ADCYAP1,
MUC19, CFAP221, PPEF2, APOL1, VTN, SPATA17, FBF1, IL27, CTDSP1, EBF4, RNF13, PPP1R1C, ZNF24, ACER1, DTD1, COMMD3, TRIM60, BBS1, GGCX, PTGER2, RNF181, FHL2, BRDT, MGARP, LDLR,
UTS2, CCDC25, ABCC1, DHDDS, ZC2HC1B, NUCKS1, BTG2, GLYATL1, DEFB112, RIMBP2, RALGAPA1, INPP5K, KIF3A, PAFAH1B3, CENPF, FOXD4L6, DPEP2, CKAP2L, STX6, PRDM13, CENPV, RNF141, OR11G2, MSMP, CHD9NB,
KCNA10, AIFM2, CLEC1A, PGM2, HGFAC, HTRA1, ZNF81, OAZ3, SLC35F6, CENPA, OR4K13, ATP6V1G3, NLRP9, TRIM43, ZNF593OS, NUDT17, COX7B2, CNOT4, ANKRD7, COMMD3-BMI1, CEP63, COL16A1, H2AC14, SNAPC5, RIPK2,
FAR1, GID8, SULT1C4, SFTPA2, RPP30, SRPK2, AKNAD1, CLCC1, CT45A10, FAM240C, NT5C1B-RDH14, KRABD4, POLR2E, SYNM, ADCY8, PAFAH2, DUXA, NACA, FAM110A, BSN, KANTR, PRR16, FERMT1, EEF1G, CAPN8,
HFM1, SRGAP2, PAXX, TFIP11, EFCAB10, MTX3, THBS4, OGA, PFKFB2, IGFBP2, OR10A7, ANAPC5, RNF34, RBM43, MED27, LUZP2, EYA1, CD37, SPAG11B, GDF15, PHOX2B, ZNF664, CROT, LCP2, LOC100996750,
ALKBH1, SLIRP, ANKRD1, SYNGR4, TMEM143, FMR1, ATP13A4, CALM1, SCNN1G, PRSS8, GREM1, DXO, PAQR8, B3GLCT, OCIAD1, EYA4, PTTG1IP, TINAG, CBX3, PTRH2, EGR2, METTL9, MLC1, ANAPC10, HECTD1,
GIMAP4, LEO1, IRF1, CPLX2, SLMAP, MTFR2, CTCF, FOXRED2, PCDHB11, ITIH5, OR5AP2, SMTNL2, APOM, RPS6KB2, OAT, TPO, PCDHB5, DEFB104B, EGFLAM, CILP, UCP3, FBXO38, SPRR3, NEK10, SCAMP1,
LRG1, FIBCD1, CFAP77, HSP90AB1, OR5H15, LMOD1, TRIM49, ZNF735, RAB43, TSPAN32, OSBPL5, MBD3L2B, NAP1L4, UCHL3, COMMD6, DSCAM, SIPA1L2, MMP26, OR1C1, TNPO2, TBC1D7, APRT, ITGA6, CCDC59, MOGAT2,
UBE2W, KRTAP23-1, TSPY10, PIGT, UFM1, SLCO1B3, GBX2, NKX2-6, PGLYRP4, TBX5, FSTL1, C1QTNF12, ZNF630, PSMB4, ZNF584, EXTL2, CST9L, CD200R1, DBI, EHF, ALDH1A2, AGPAT5, AARSD1, PARD3, IFTAP,
DBNL, SCGN, GAB4, ZNF585A, NGDN, PRDM7, PHIP, MLKL, FAM107A, SNN, RASSF3, COL15A1, EOMES, PRPH2, RHOF, PPFIA3, MS4A18, SNX24, TMEM196, MED8, ITGA7, LY6S-AS1, OXR1, PTPRQ, USP17L4,
OR5L1, MBTPS1, HIC1, CMTM3, MGA, MUTYH, ZNF383, ZNF585B, PCCB, PRKAB1, PCDHGA2, ZFP91, LPXN, CNPY1, TMEM245, HEATR1, CD55, ZNF589, CCT2, CTBP2, KRR1, IGFBP5, ZNF681, CARD19, GPR42,
OXGR1, CLEC2D, HERC3, NEK8, PLAC8L1, RNF138, ZNF573, MRPL12, SPRR2F, ZFP30, RB1CC1, HCRT, STEAP1B, PDZD7, ZNF723, SOX30, SMG8, LAMA4, DMKN, NR1H3, UQCRFS1, NOX3, EXOC7, THAP11, DSC3,
CCDC13, EEF1AKMT4-ECE2, MTHFSD, ACSM2B, CSTPP1, RPL21, KCTD1, HFE, MSL3, SNCAIP, SYT13, SPAG5, IFNL1, MAP4K2, LY86, PIK3R3, TMA16, WNT4, ARK2C, CADM3, S100A1, PRDX2, THSD8, PSMB9, USF1,
EFHD1, PILRB, HAVCR2, ANO10, FAM167A, SCGB1D2, MICALL1, ARHGAP11B, ARHGAP11A-SCG5, REPIN1, HSFY2, THAP2, KRTAP4-9, METTL22, MANEA, NKG7, AGAP2, IKZF1, PPIAL4D, PPIAL4H, BRIX1, SRD5A1, NSUN2, CPA2, MDH1B,
FASTKD2, ZNF117, ERV3-1, BBS10, FBXO30, PTGES2, RBBP9, TASOR, MYL12A, RLIM, PGAP1, SLC6A4, CLHC1, CSRP1, SEPTIN8, SNX25, ABRAXAS1, OR5AK2, F9, FHL5, DMTF1, PSMB2, CLCA1, GAS2, SCML1,
WDR64, OTUD5, CENPS-CORT, CFDP1, ANGPT4, FRY, ST6GAL1, LIN52, KIR2DS2, CCL5, CHRNA2, IMPACT, GGPS1, PPP1R16B, CNKSR3, IFT27, ABAT, FCRL1, CALM3, KRTAP2-2, TNNI3, RAD51AP2, NCAPG, STX17, USP50,
ZNF460, DKK1, EFCAB14, ADAM20, GDF9, DNAJC28, RPL10A, MAGEA1, DOLPP1, ZNF200, SERPINA7, TOR3A, PPME1, C2CD3, PINX1, MFSD8, FANCC, PDE8A, IL17B, UBIAD1, ETFA, ZNF888, KRABD5, GPR75-ASB3, ZNF761,
ZNF28, SERPINE2, TAF1A, CIZ1, PRL, ZNF75A, IL17RE, GPR37L1, PEDS1-UBE2V1, MRPL49, FAU, H1-2, RNF32, TOMM7, GCG, IKZF5, ASPM, SMPD1, HIBADH, DCAF8L1, GUCA1ANB-GUCA1A, CCL3L3, PDZD9, ADORA3, IL10,
ZNF83, ZNF347, DAAM2, SEMA3C, PRR33, RPL37A, OR52K1, SLC60A2, IL31RA, CLUH, EEF1E1, AGAP4, TCEANC, UBE2E3, DSG4, ZNF138, CPM, GPR22, MARK1, TNS4, NR4A3, KIR3DL2, MRPS25, KRT8, RBM18,
GRAP2, IL32, UPP1, HBB, GTF3C3, CD244, MMAB, GPSM2, ARL5A, TOMM40L, DNAH7, ENTPD7, CDCA7, ASB17, ELAVL2, CARHSP1, ASCL1, ANKRD49, MRE11, GPN2, ARID1A, GRINA, SFXN1, MAPRE1, KCNH3,
ILF3, RASGRP1, ARHGAP19, VPS4A, PLPP6, ATP6V0B, TBC1D21, MAPK13, CHST11, KRTAP17-1, PARP8, WDR74, GAPDH, TAAR9, IGSF10, OXCT1, PRRG1, STAG2, TM9SF2, CCDC74A, COMMD7, CEP120, ELMO1, TAF12, ESYT2,
ZNF587B, SPNS3, NUP214, MMP1, TAF1L, MRPS35, YBX1, ZNF331, CCDC90B, HAVCR1, PIK3R5, GALNT8, ABHD18, ZSCAN20, CRELD1, HSPA1B, USP6, ARCN1, NOXRED1, CDK2AP1, RHOC, FBXL6, SUN2, DNAL4, NABP2,
ARL3, LARP1B, DPYSL4, MAT1A, SLC1A1, CATSPERZ, PIGM, SPRED2, GNG10, CLINT1, KIF2C, STYXL1, SMPDL3B, ADPRHL1, SDCBP2, RPS4Y2, OR1Q1, CYP26C1, GDF3, CLPB, UBTFL1, CD226, TAL1, SCN10A, FAM47E-STBD1,
ZNF839, ANKS1B, RPP25L, ABCG5, NUP155, FECH, PLS3, PZP, MDFIC2, ARHGEF7, SERINC5, DOK1, TNFSF8, ACP2, CEACAM19, AFTPH, MON2, CHMP4C, ZFAND1, NKAPL, HAS2, ZMPSTE24, TUFM, SH2B1, TARM1,
FBXL22, LCE3E, KIF1A, REG4, MELTF, CPAMD8, ADAT3, SCAMP4, PARD6G, OR10H5, TMEM150A, CTDSP2, PSMD14, CYLC1, KCNIP4, NHERF2, LYZL1, TMEM132B, CCDC190, CCDC182, MUCL1, CNIH4, HOMER2, C5AR2, PRAP1,
ZNF428, KRT40, DFFB, AP3M1, AK1, CRNKL1, MORN5, DAB2IP, HNMT, PPP2CB, SARS1, XAB2, FCMR, HMOX1, KERA, OTUD4, SLC38A2, ZEB1, ELP4, IMMP1L, ZNF600, PARVA, CALML4, TRPV1, GBA1,
PLXDC1, DCTPP1, VPS33B, DCAF5, SDR42E2, SLC15A5, GNG3, FAM76B, CCDC51, TMA7, NACA2, SLC11A1, ZNF438, DNAJA1, APTX, BBS12, LYRM1, ZNF107, IL26, POU2F3, UQCRC1, IFIH1, GCA, CARD16, CAGE1,
CIAO2A, DNAJC24, DCDC1, TLN1, ZNF572, COLGALT1, PDIA3, ZNF143, NBPF1, GAS2L1, NBPF19, MGMT, PFDN6, ZNF66, SYNE4, APOA1, PPM1N, ZNF33A, FES, PIP4K2C, SAA2-SAA4, PLAA, NEDD4L, BPNT1, TCF15,
SUPT20HL2, DPPA2, KRTDAP, P3H2, CEP192, ANKRD29, FTL, OIT3, KRTAP11-1, SKAP1, ASCL3, OGFOD2, DHX34, TAF15, IL7, PDZD11, SELE, LRRC8C, S1PR1, PDZD2, OSBPL11, DSEL, HMOX2, PLSCR5, TENM4,
ZNF266, DZIP1L, KRTAP8-1, ICE2, NT5C1A, MYLIP, SETD6, DHRS2, DAPK3, ARVCF, BTNL2, GIMAP8, ATP8A2, CHST10, IDS, SLC34A2, LNX1, PRSS53, DUSP13A, DRGX, P2RY8, WDR46, RIMOC1, PRR23C, OR4C3,
DNA2, SERPINB10, NFATC2, ZNF25, PSMB3, PCGF2, TMPRSS7, KIR2DL3, GABRA2, ALOX12B, RETREG3, MAST2, CYFIP2, HSPA1L, CRACDL, WDR33, ALX1, PHF3, ARHGEF12, HEATR5A, MAPKAPK2, KCNJ2, FAM170B, NPC1, PYDC5,
CMKLR1, RAB4A, EHD3, CAPN14, DEPDC1, CAVIN4, CLCA2, SPDYE11, SPDYE17, SPDYE12, ACTBL2, YIPF4, SUGP2, RPL9, UPK2, CEBPB, TMEM52, LRATD1, MCTP2, VPS8, C8A, IQCB1, DMAP1, AK9, FIG4,
PIBF1, CXXC1, ZNF665, CAPZA3, PLCZ1, RSKR, SLC22A2, LYZ, ZFPM2, RAB40AL, TTYH2, NBR1, BRCA1, EEF2, IL6ST, TAS2R60, DLL1, YDJC, RPIA, EIF2AK3, MAP3K12, PNMA8B, KDM1A, TEX46, CENPVL1,
SLC9C1, HELLS, EDIL3, ANKIB1, SF3B3, COG4, CAPNS1, COA4, KLHL7, LCN2, WASHC4, BICDL1, TSPAN17, LINC02762, RSAD2, CEP83, CFAP47, AJM1, ZFYVE27, BMP5, PABPC1L, HSF2, PLEKHB1, CCNB1IP1, RCBTB2,
UBE2V1, ARID5B, TMEM223, FOXJ3, GNPDA2, MYBBP1A, CALCOCO2, FBXO15, TLR9, CIITA, PEX2, BHMT, TBC1D8B, CEP126, SCGB3A2, FKBP4, HOXA11, DOHH, ZNF738, CHRNB1, ZNF160, FAM47C, INMT, OR9K2, IRF8,
ERAS, RPS14, TTC8, SLC9A9, TRIB2, FOXD4, CMC4, BRCC3, MACROD2, ZBTB39, PTPDC1, DAZAP2, RMI1, TXLNG, LNC-LBCS, ACE, IL3, ANAPC7, OR51B4, YJU2, SEZ6L2, ZBTB32, RAB25, TTC13, ARV1,
HMGB1, CHCHD3, OR1K1, NEUROG2, ZNF763, CMYA5, TEX38, ANKRD36, ADAMTS20, TPR, ODR4, TAAR1, IKBKG, PRSS50, RAD54L2, ST6GALNAC1, MID1IP1, RC3H1, SPIN2B, NMNAT2, RAPGEF6, NXPH2, IL36A, FUOM, TAGLN3,
AXDND1, NCALD, ICAM1, IL9R, NTMT2, ELOA, TMSB15C, GCNT1, MOCS1, PRDM5, UBL7, KLRG2, TMIGD1, NIBAN2, EME2, MICOS10, USP17L21, USP17L19, USP17L13, USP17L12, DRD5, ANOS1, MTMR3, ATG9B, ATE1,
COQ10B, EPHA5, MARCHF10, PCDH20, CSTA, ACTR1A, ALCAM, ASCL4, TUBB2B, NCBP2L, ZNF793, EPSTI1, PSMC6, ZNF212, SLC12A5, ADAM9, TM2D2, LRRC8E, GPRC5A, FMO3, TMEM117, AKAP9, PYCR2, SMIM3, MICAL2,
KHDC4, UTP6, PRKDC, MCM4, ARHGAP35, XK, ADAP2, TEFM, TTC7B, USH1G, TARDBP, SP100, TVP23B, RNF20, PGAP4, SCLT1, KIF27, RP1L1, UBASH3B, ABHD14A, VSIG2, MED23, ENPP3, FNIP2, DTWD1,
SLC24A5, FAM227B, SELENOP, HLA-DRA, ANKRD27, PCDHGA5, ZFAT, OR14L1, PURB, VPS36, ZFYVE9, UBE2T, HDAC7, PGF, SMPDL3A, LY6G6C, MSTN, H2BK1, ZSCAN2, FOXD4L1, TCEAL6, LDAH, TMEM37, MTG2, OR6C3,
DRC11, PKN1, SCGB1D4, SLC25A53, EDA2R, LIPJ, DESI2, NXF2, PRND, MTARC2, TBC1D3I, LPO, USP38, ZNF154, TRPV4, CDHR5, SBDS, DUSP19, IL11, SLC35G1, SEC24A, MAP10, PMF1-BGLAP, GLTPD2, BMPR2,
TCN2, PES1, ZNF85, SAAL1, TMEM160, SAR1B, BDP1, SVIP, SLC22A9, PSMB7, VTI1B, TIMM44, RHOD, SH3BP1, MLYCD, ZNF559-ZNF177, LOXL3, PRKD2, LZTS3, MRPL30, GJA5, MMEL1, ZNF285, KIF26A, DRAXIN,
ADM, PCDHGA9, STEAP3, OR5K1, NXF2B, DPF3, ZNF140, LAYN, DNAAF9, CPSF6, FOXD4L5, SP2, LRIT1, OR8B12, RNASE13, NMUR2, SLC6A20, H3C13, NME2, CHD4, PEX26, PAG1, L3MBTL1, IL22RA1, NTRK2,
MCM5, AMPD3, KCNU1, CHST3, H1-3, SENP8, ANK3, ENTHD1, TRHDE, BNIP1, INPPL1, PTPRE, FDXACB1, KRT84, ADNP, BTLA, KBTBD4, CAPSL, CARNMT1, ZNHIT3, ERMARD, DYNLT2, SLC30A9, CT45A5, NKIRAS2,
PDS5B, TSNAX-DT, ACOT6, TGFBI, ANKRD31, FBXO4, ZNF791, BDKRB1, GATAD2A, HAUS4, CDH13, LRP5, MAS1L, MAPK12, TMED7-TICAM2, ABHD12B, CHMP4B, KIAA0040, TMEM239, MTRFR, FGFR4, STK4, RIN3, FGGY, ITIH2,
KLRC4-KLRK1, PTPRK, PRAMEF19, SART3, ANGPT1, PYDC2, OR4M2B, GALT, FRMPD1, LAMTOR5, CSTB, MOB3B, EXOC3L2, LIMCH1, GLRX, ATP6V0C, TSC22D1, COL5A2, THNSL1, SNAP29, ARL13A, GABRG2, FYB1, FGF23, GNRH1,
PABPC4, NPRL3, ZSCAN12, CCDC77, KDM5A, FUBP3, ZNF586, PRDM14, AGAP9, OR5C1, NDUFC2-KCTD14, FIBP, LYZL6, CTRC, OVCH2, ZNF135, MCRS1, PRPF40B, PCNX1, CNMD, PDSS2, MALSU1, FAH, OSTC, PLA2G2A,
GUCY2D, NRTN, EMC4, WASF3, BEX4, FAHD2A, SIRT4, CNBP, ZNF486, FNBP1, MPP2, TRPT1, TMEM190, AHSA1, VIPAS39, BPY2C, NNMT, TPM1, UXT, ESD, AQP12B, FAM13A, SSMEM1, ITGA2B, TTC7A,
FXN, TOB1, COPS2, GALK2, PPP1CA, MCM7, ARHGEF40, RPF1, WDR3, SCIN, TXNL4B, NADK, LEMD1, SCAND3, CACNG3, CD163, PRKAR2B, CNTN6, NCOR1, PDGFRB, UQCRB, CMC2, APOA4, GPATCH8, EPHA10,
STN1, GPRC5D, VWC2L, HNRNPA1L3, PI4K2A, STAU2, DGUOK, MYPN, ACTR3, CNOT6, NEXN, ACSL6, SENP6, AGER, PPM1E, MFNG, AMER3, TMEM233, MOB2, RBP3, LIPH, CHURC1, SLC35F1, EZHIP, MAGEB5,
GABARAPL2, ZC3HC1, AMBRA1, CPHXL, ANXA1, ATP5F1E, SLC17A2, MS4A4E, C1QC, ADGRE2, DMWD, MLIP, ZNF236, IGSF5, AGBL4, ELAVL4, RIPOR2, CKAP2, POLR1H, KLF10, SIX3, ASF1A, OR9Q2, CLTC, FKBP10,
P3H4, GTF2IRD1, HGD, HTR2B, OR2A2, SYNE1, BAG6, YBX2, LYG1, TNFSF18, PARK7, MROH2B, NPAS1, NHP2, SYT15, HPDL, MKRN3, DDX56, ABCE1, DCAF6, USP17L2, OBI1, PHF12, SMIM36, CRTC2,
ECHDC3, FFAR4, RARS1, HRH2, UGT8, NPRL2, CYB561D2, USP17L3, HSPA12B, SEC22A, STAT6, TIPE3, SIVA1, STRN3, LHFPL1, SIGLECL1, SLC6A17, LGI2, RESP18, HMGCS1, LRIG3, ASB9, HTR3D, AK2, COLEC11,
KAT2A, HGS, KLHDC1, SLC17A6, RPS6, ZNF547, OR2L8, C1S, ZNF790, CD207, PLEKHA3, HLA-DRB5, CFAP206, SC5D, SLC36A2, ANKMY1, RNASEH1, CCNB2, STARD5, ADAD2, BANF1, ACTN1, IFT70A, METTL24, AKR1B1,
FEM1C, ORC4, CASP5, RNF7, SYNGR1, UBE2O, AANAT, IL38, USP48, ATF7, AGTR1, CHCHD4, TMEM43, SERP2, MMP24OS, TLE5, COPS7A, OSBPL9, GSC, OR9G9, P2RY14, PITPNB, SARNP, CALCR, P2RX3,
PTPN7, OR2A12, HEPHL1, NXPE1, SMIM35, SRD5A2, CXCL9, CD160, CCDC71, CENPH, LRRC2, APOBEC3G, SPG21, NKAPD1, FGR, ITM2B, IRX3, IKZF3, DEFB124, WDR36, CELA2A, PHKB, H2BC5, PCP4L1, OR2C3,
LPCAT4, IL12RB2, ARMC5, WDR91, AFAP1, SLIT3, PRKCG, CYP4F22, EFCAB12, MAGEB17, NSUN7, RPL35A, PSMG1, OR56A1, SLC29A4, AP3S2, SEC14L4, AGO3, RPRML, ZNF536, AQP12A, OR1L6, PRTFDC1, KLHL28, DNAH2,
NKX2-5, COMMD4, SYTL4, CDC14C, SULT1B1, UNC45A, LY6H, MUL1, STARD4, ZNF627, REELD1, ZNF575, UBXN8, LIPG, FBXL7, OR4K2, TAF2, DUOX1, SEC22B, UBE2Z, SERTM2, ERC2, AP4E1, NFASC, ABCA8,
MAN2A1, TRPM2, POGZ, CCM2L, OR13J1, FAM227A, CBY1, SNAPIN, CDK2, PRKAG1, SAMD15, GOLGA8Q, FIS1, AVPR1A, ACOT1, TBL2, B4GAT1, PLEKHF2, KRT25, PLEKHA5, KCNA4, LENG8, FBXO5, PATE1, ICE1,
HUWE1, GMEB1, OVCH1, EPC2, FAM110D, TRABD2A, SIRT5, SOX15, SEC61A1, MGLL, MT1X, DYNC2LI1, DR1, TMEM179B, SERTAD1, KIF18A, METTL15, RPS3A, NWD2, ZNF281, SLC4A2, VWA2, PROB1, PCDHGA4, ALPK3,
ZNF561, GCGR, SLC48A1, EFHC1, HOXA6, NIN, OR4C13, PTP4A2, ANKFN1, STUM, PCDHA6, PPM1B, MACF1, SLC25A20, ST20-MTHFS, TCF12, PDS5A, CLEC9A, KDM4D, CLEC11A, GPR171, AZIN1, HNRNPLL, XKR4, SLAMF1,
PRDX1, SOX10, NEURL4, CIDEC, PIGU, SLC7A7, MRPL52, SLC25A23, GDF5, STAU1, PLOD1, B3GALNT1, EFCAB6, CCL4, STON2, MAGOHB, PMEPA1, QTRT2, MGAT4A, SLC2A14, RTBDN, ZNF445, CCDC170, SSUH2, FKBP15,
SLC31A1, LIMS2, IMPA2, KLK13, PMS1, OR6C74, NCOA5, DSN1, OR52E6, WDR49, IER5, BMP4, QRICH2, ZNF365, GPD2, SNTB2, PPIAP39, SERPINE3, HCN3, TRIM52, FAM13B, OR1J1, FAIM2, CCNB3, SCN8A,
ZNF337, LEAP2, CYP26A1, UNG, DNAJC9, ACRV1, INO80C, CTSW, ANXA7, NADK2, ZNF626, ACSBG2, KPNB1, SLFN12L, EMCN, AMN1, TXNIP, MANSC1, SEC62, NANOS2, SPAG11A, SMOC1, RGS5, SLC35A3, CDK11B,
RWDD1, FOXI3, ECEL1, NT5M, ECH1, CAMKMT, PREPL, PRORP, TMEM126A, GABPA, UBA6, RDM1, SACK1A, STAB2, MACIR, CEBPZ, NDUFAF7, SLC18B1, ASCC2, UBE2D4, URGCP, KLHL40, LRIG1, ZSWIM9, PCDHGA10,
ANTXRL, NMU, OPN1MW3, PIAS1, NF1, PCDHAC2, CCNP, GOLM1, NUDT21, ARF4, VTI1A, TSC1, RAB3GAP1, OR14A16, LIN28A, KRTAP19-3, ATXN7L3, RGCC, DTHD1, RBP5, SLC25A48, P2RY10, RELT, STH, SCG2,
DNAJC19, IZUMO3, ZNF768, FAM124B, MMP8, UBE2U, ZNF688, EIF5AL1, NOLC1, DFFA, SLC7A6OS, PEX14, PRMT7, UQCC4, PRKCB, DHX58, WASF2, HERC2, UTS2B, ACP4, CD300LG, PTER, ALDH9A1, SYN2, ZNF492,
OR4F3, OR10H1, GJA10, CHPF2, EED, GCH1, CHORDC1, ADCYAP1R1, OLFML1, ILKAP, DLL4, FRMD7, RDH5, PNPLA1, MUC20, PDLIM7, PXMP2, ANKRD18B, CMTM6, ARID4A, HSD11B1L, MICOS13, PAGR1, CX3CL1, AMIGO2,
ITPRIP, SERPINI1, PDCD10, WSB1, SLC17A9, CTSC, ACTR10, CTSS, EDARADD, RPL36AL, NUP58, METTL5, SYNPO2L, ZNF804B, FBXW10B, BLOC1S1, LYVE1, PSMB10, ASDURF, NEIL1, RELN, PPP2R3B, GALNT1, NEFH, SEMA6D,
IVNS1ABP, FIGLA, MAPK1, BLOC1S4, KLK15, MPP4, SRMS, PCDHGA11, HUS1B, SLC30A7, PTGR2, CD101, CCDC97, CHAC2, PPP3R1, OTOGL, TMPRSS9, KRT86, ARL16, SMCR8, NKX2-4, DOCK8, LATS1, OR8D1, ODF4,
CHCHD2, KLHL10, FCRL4, GHRL, CGNL1, SLC2A8, GP2, CFAP161, TIMMDC1, CCDC7, PRR23A, MRPS22, TTLL13, PCDHB4, DNAJC18, ARL6IP1, CASP3, GABBR1, GRM5, UBA7, LRIF1, H3-3B, SERPINA9, CRTAC1, UPB1,
NDUFA13, MED10, KRTAP10-10, EGLN1, PACRG, SPMIP1, PI4KB, ASMT, RAB11FIP2, ATP2B4, PNKD, NLRC4, CCNG1, BBS5, GRK6, BMP6, NCKAP1, CLCA4, FZD9, NAF1, HOXD9, OR4X2, LY6G6F, POLR3F, CCP110,
CAPNS2, SLC40A1, OXA1L, NSUN5, TRIM40, SACK1D, TMEM268, SLC26A2, OR5M1, GFI1B, DIPK2A, PRRC2A, SMYD2, PROSER1, NHLRC3, FOXR1, ZNRF3, MRPS30, TSSK2, PYURF, PIGY, ESR2, TNFSF11, PGR, DPP10,
LAMC2, TCF25, BTBD1, MYLK3, AP1M1, CSTL1, PRR12, GGTLC2, USP4, RBM39, CEP20, CASC3, CYP3A7-CYP3A51P, CFAP299, ABI3BP, DIO3, CLVS1, TOMM20, GPM6B, CDX4, TIPRL, TMPRSS11B, MSGN1, SYNPO2, UBE4B,
NBDY, FBXW11, FOXD4L4, FOXD4L3, TMEM106B, NPHS1, IL21, PARD6B, MED30, CCDC30, TM4SF18, PRPF38B, PER1, PRSS41, TUBA3E, MBNL1, DDX55, BLTP1, P2RX7, OR10G9, SMTNL1, MDH1, HSPA12A, MEGF8, MAOA,
SPRR2A, IL36RN, ZNF91, IL18, PRAF2, ITPRIPL1, KY, MAPKAPK5, ITPRID1, MAGED2, WNT7B, ZNF830, CHRM3, POLR3E, SNX32, KAT2B, TRAPPC4, RPS25, MMP12, LY6G5B, SLAMF8, ISG15, NDUFAF8, RHAG, PLCL1,
S100A8, RIOK3, SH2B2, LMTK1, PVALEF, PUF60, HPSE2, OR5AS1, PPP3R2, KLHDC8B, ZNF728, HYCC1, CTSE, LAMB4, DISC1, DDX53, NUMBL, ALDH6A1, PLIN1, FOXM1, TULP3, MAP2K6, TTC16, MCUB, OR52D1,
EPS8L3, TIGIT, ACR, LYRM2, TLR10, AVPI1, MATK, MARS2, SUCNR1, CORO7-PAM16, INPP5E, CEP295, GLT8D2, HCFC2, METTL21C, CA5A, CCNI, GABRR3, ZNF385C, SLC27A2, MTMR4, MUS81, CSGALNACT1, FAM204A, ENTPD5,
BBOF1, KIFAP3, CELA1, GPRIN3, RBKS, UTP4, ARL17B, DUS3L, TMEM141, ABCB8, SMIM32, SUSD5, MSANTD3-TMEFF1, NEK5, KRT15, HOXA1, RXFP3, FUT3, KCNK2, TRA2A, PRAMEF12, ASS1, MBD3L4, MGAT4C, SECISBP2L,
SGMS2, MATN3, SLC38A4, VEPH1, ZBTB10, TKT, PCDHA12, ZNF471, ZBTB33, STK26, EHBP1L1, DCDC2, NPIPA2, NPIPA3, UNC119B, DENND1C, AKAP8, PCDHGB3, SPACA1, PNKP, CHST5, LRRC8C-DT, FAM90A17, PAPOLA, RPAP1,
FBL, OR9Q1, CHST4, KRT3, GOT1L1, TTLL10, FAM110B, SMAP2, NRSN1, TMPRSS3, PRAMEF17, SLC30A6, NIPA1, ZNF620, ZNF619, GBE1, BAG2, MUC17, ZNF726, MYO9A, KIF12, FRMD6, TXNDC12, SLITRK2, GTPBP1

Link: https://ncbi.nlm.nih.gov/gene/5629
